positive regulation of mitotic sister chromatid arm separation
Caenorhabditis elegans, Gene Ontology annotations

Any process that activates or increases the frequency, rate or extent of mitotic sister chromatid arm separation.

Identifier: GO:1905824
Synonyms: up regulation of mitotic sister chromatid arm separation; up-regulation of mitotic sister chromatid arm separation; upregulation of mitotic sister chromatid arm separation
Parent terms: is a positive regulation of mitotic sister chromatid separation; is a regulation of mitotic sister chromatid arm separation
Regulates: positively regulates mitotic sister chromatid arm separation
Aspect: biological process
Evidence codes: IMP mutant phenotype

Genes annotated directly (1):
- spdl-1 (Spindly-like protein spdl-1): involved in, IMP PMID:18765790
